GO term: sperm principal piece
Species: Sus scrofa
Database: Gene Ontology annotations
Description: The segment of the sperm flagellum where the mitochondrial sheath ends, and the outer dense fibers (ODFs) associated with outer axonemal doublets 3 and 8 are replaced by the 2 longitudinal columns of the fibrous sheath (FS) which run the length of the principal piece and are stabilized by circumferential ribs. The principal piece makes up ~2/3 of the length of the sperm flagellum and is defined by the presence of the FS and of only 7 (rather than 9) ODFs which taper and then terminate near the distal end of the principal piece.
Identifier: GO:0097228
Parent terms: is a cellular anatomical structure; part of sperm flagellum
Aspect: cellular component
Evidence codes: IBA biological aspect of ancestor; IEA electronic annotation

Genes annotated directly: located in, IEA (40):
- CCDC34 (coiled-coil domain containing 34)
- TUBB1 (tubulin beta 1 class VI)
- PMFBP1 (polyamine modulated factor 1 binding protein 1)
- SLC9B2 (solute carrier family 9 member B2)
- CATSPER2 (cation channel sperm associated 2)
- DRC4 (dynein regulatory complex subunit 4)
- WDR19 (WD repeat domain 19)
- TUBB3 (tubulin beta 3 class III)
- ACADS (acyl-CoA dehydrogenase short chain)
- AK7 (adenylate kinase 7)
- TEKT4 (tektin 4)
- FSIP2 (fibrous sheath interacting protein 2)
- ENKUR (enkurin, TRPC channel interacting protein)
- CABYR (calcium binding tyrosine phosphorylation regulated)
- DNAH17 (dynein axonemal heavy chain 17)
- TEKT2 (tektin 2)
- PACRG (parkin coregulated)
- CCDC42 (coiled-coil domain containing 42)
- ADAM32 (ADAM metallopeptidase domain 32)
- DNALI1 (dynein axonemal light intermediate chain 1)
- TUBB4A (tubulin beta 4A class IVa)
- CATSPERG (cation channel sperm associated auxiliary subunit gamma)
- CATSPER3 (cation channel sperm associated 3)
- IFT81 (intraflagellar transport 81)
- CETN1 (centrin 1)
- PFKM (phosphofructokinase, muscle)
- DNAH10 (dynein axonemal heavy chain 10)
- IFT172 (intraflagellar transport 172)
- CATSPERH (catsper channel auxiliary subunit eta)
- TEKT3 (tektin 3)
- CCR6 (C-C motif chemokine receptor 6)
- CATSPER1 (cation channel sperm associated 1)
- TTC29 (tetratricopeptide repeat domain 29)
- ROPN1 (rhophilin associated tail protein 1)
- DNAH8 (dynein axonemal heavy chain 8)
- CFAP58 (cilia and flagella associated protein 58)
- CETN2 (centrin 2)
- SPMIP6 (sperm microtubule inner protein 6)
- TUBB (tubulin beta class I)
- DNAJB13 (DnaJ heat shock protein family (Hsp40) member B13)

Genes annotated directly: is active in, IBA | located in, IEA (7):
NME8 EFCAB9 SPA17 AKAP4 DRC8 CABS1 CATSPERE

Genes annotated directly: is active in, IBA (4):
CATSPERD, CATSPERZ, FSCB, I3LTW2
